Transcription factor: SP1 (Sp1 transcription factor)
Species: Homo sapiens
Database: TransmiR v3, literature

Activated microRNAs (25):
- hsa-mir-125b-1: HEK-293T, ChIP, Luciferase reporter assay; PMID 34988755
- hsa-mir-146b: DLD1;SW48, ChIP; PMID 24163379, 33831429
- hsa-mir-195: feedback loop; PMID 27179445
- hsa-mir-182: feedback loop; PMID 24519909
- hsa-mir-132: feedback loop; PMID 21665894
- hsa-mir-130b: HHUA;HEK-293T, EMSA, ChIP, Luciferase reporter assay; PMID 31384392
- hsa-mir-310b: HHUA;HEK-293T, EMSA, ChIP, Luciferase reporter assay; PMID 31384392
- hsa-mir-130a: feedback loop; HHUA;HEK-293T, EMSA, ChIP, Luciferase reporter assay; PMID 26436920, 31384392
- hsa-mir-34c: PMID 22074923
- hsa-mir-19a: PMID 21806958, 26041879
- hsa-mir-92b: PCI-4A, ChIP; PMID 34905435
- hsa-mir-24-2: feedback loop; PMID 27099864
- hsa-mir-3151: PMID 24736457
- hsa-mir-23a: feedback loop; PMID 27099864
- hsa-mir-629: Hep-2, ChIP; PMID 32659265
- hsa-mir-3194: A549, ChIP; PMID 35034634
- hsa-mir-365: PMID 21518763
- hsa-mir-373: PMID 27881653
- hsa-mir-216a: HEK-293T, Luciferase reporter assay; PMID 29632247
- hsa-mir-27a: feedback loop; PMID 27099864
- hsa-mir-193b: HaCaT, ChIP; PMID 37166084
- hsa-mir-301b: HHUA;HEK-293T, EMSA, ChIP, Luciferase reporter assay; PMID 31384392
- hsa-mir-142: PMID 24332177
- hsa-mir-21: HEK-293T, ChIP, Luciferase reporter assay; HEK-293T;vascular smooth muscle cell, EMSA, ChIP, Luciferase reporter assay; PMID 33730297, 30927374
- hsa-mir-92a-1: HEK-293T, Luciferase reporter assay; PMID 21806958, 36037621

Repressed microRNAs (12):
- hsa-mir-199a-1: BEAS-2B, ChIP, Luciferase reporter assay; PMID 31170415
- hsa-mir-199a-2: BEAS-2B, ChIP, Luciferase reporter assay; PMID 31170415
- hsa-mir-200c: feedback loop; PMID 27550813
- hsa-mir-205: HK2, ChIP; PMID 35084460
- hsa-mir-23b: feedback loop; PMID 26771806
- hsa-mir-29b: feedback loop; PMID 23190608
- hsa-mir-29b-1: subconjunctival fibroblasts, ChIP; PMID 38051266
- hsa-mir-29c: feedback loop; PMID 26453978
- hsa-mir-326: MG63;143B, ChIP; PMID 32743904
- hsa-mir-335: A2780;SKOV3, ChIP, Luciferase reporter assay; PMID 31983431
- hsa-mir-451: DU145, ChIP; PMID 30034549
- hsa-mir-630: PC9, ChIP; PMID 26993767, 29507618

microRNAs reported both ways (7):
- hsa-mir-22: feedback loop; PMID 24906624, 27840225
- hsa-mir-320a: SW480, Luciferase reporter assay; PMID 25728840, 33731131
- hsa-mir-429: feedback loop; PMID 24627491, 27550813
- hsa-mir-200b: feedback loop; PMID 24627491, 24830600, 27550813
- hsa-mir-122: HEK-293T, Luciferase reporter assay; Huh-7, EMSA, ChIP, Luciferase reporter assay; PMID 34914275, 31561740
- hsa-mir-141: PMID 24163379, 27550813
- hsa-mir-200a: PMID 27550813, 24627491

Regulated microRNAs, direction not stated (5):
- hsa-mir-106a: PMID 19307576
- hsa-mir-17: feedback loop; PMID 21806958
- hsa-mir-18a: PMID 21806958
- hsa-mir-19b-1: PMID 21806958
- hsa-mir-20a: PMID 21806958
